Organism: Homo sapiens
Source: DSigDB
Evidence: approved drug, PubChem bioassay activity

Targets (1):
- SLC12A3 (solute carrier family 12 member 3)

Compound: polythiazide
